histone H3 reader activity
Xenopus laevis, Gene Ontology annotations

A histone reader that specifically binds either to an unmodified histone H3 or a form modified by a post-translational modification on a specific residue. The most common PTMs on histones are methylation, acetylation and phosphorylation.

Identifier: GO:0140006
Parent terms: is a histone reader activity
Child terms with annotated genes: histone H3K27me3 reader activity (1); histone H3K9me2/3 reader activity (2); histone H3K4me3 reader activity (1); histone H3K36me3 reader activity (1); histone H3K14ac reader activity (1); histone H3K18ub reader activity (2); histone H3K14ub reader activity (3)
Aspect: molecular function
Evidence codes: IEA electronic annotation; ISS sequence or structural similarity

Genes annotated directly (6):
- fmr1.L (fragile X messenger ribonucleoprotein 1 L homeolog): enables, ISS
- fmr1.S (fragile X messenger ribonucleoprotein 1 S homeolog): enables, ISS
- tdrd3.L (tudor domain containing 3 L homeolog): enables, ISS
- zmynd11.L (zinc finger MYND-type containing 11 L homeolog): enables, IEA
- zmynd11.S (zinc finger MYND-type containing 11 S homeolog): enables, IEA
- zmynd8.S (zinc finger, MYND-type containing 8 S homeolog): enables, IEA

Further genes annotated to more specific terms (8):
setdb1.L, pwwp2a.S, dnmt1.S, uhrf1.S, lrwd1.L, suv39h1.L, dnmt1.L, rag2.S
